Organism: Mus musculus
Source: CellMarker 2.0
Tissue: Spleen
Condition: normal

Marker genes (4):
- Ccl9 (C-C motif chemokine ligand 9): experiment (PMID 34763332)
- Cd68 (CD68 antigen): experiment (PMID 34763332)
- Ly6c2 (lymphocyte antigen 6 family memberC2): experiment (PMID 34763332)
- Ccr2 (C-C motif chemokine receptor 2): experiment (PMID 34763332)

Cell type: Classical monocyte, Spleen
Cell Ontology: CL:0000860
Papers: Dysregulated Immunometabolism Is Associated with the Generation of Myeloid-Derived Suppressor Cells in Staphylococcusaureus Chronic Infection. Journal of innate immunity 2021 (PMID 34763332)
